# Proteolysis general: lysozyme

Organism: Caenorhabditis elegans
Source: WormCat

Genes (11):
ilys-3, ilys-4, lys-4, ilys-5, lys-3, ilys-6, lys-10, lys-9, ilys-1, lys-6, lys-2
